GABRB1 IDG ionchannel ARCHS4 coexpression
Homo sapiens, Enrichr library ARCHS4 IDG Coexp

Set type: genes whose expression correlates most with the named gene across public RNA-seq samples
Resource: http://amp.pharm.mssm.edu/archs4

Genes (298):
GABARAPL2, TRIM2, NREP, MLLT11, RAB3A, TRPC7, RUFY3, VSTM2A, B4GAT1, NCAM1, ARMC12, GABRB3, KCNC2, HTR5A, DNM3, UCHL1, SGIP1, NRXN3, GLRB, FRMPD4, DLG2, SVOP, PCDHA6, SEC61A2, NMNAT2,
SERINC1, RAB3C, C1orf226, PCDH9, GABRA1, SYT11, TSC22D1, SESTD1, CAMK4, TMEM59L, AHDC1, SYBU, GABRG1, PLCB1, SLC9A6, ELAVL2, KCNIP4, CSMD1, ATP6V1G2, CREG2, SCN8A, DLGAP1, PDE1A, MAP1A, CACNA1E,
RP1-161N10.1, B3GALNT1, NBEA, ZNF483, SLC1A2, NECAP1, REEP1, RTN4, TUBA1A, ANK2, SYT1, GPHN, OPCML, PPFIA2, BMERB1, PTPN5, MAP2, LRFN5, DNAJC6, TCEAL2, PNMA8A, ST8SIA3, ELMOD1, ATAT1, NSG2,
ASTN1, ACTL6B, DGKB, GRIA2, PLPPR4, BEX4, SNTG1, STMN2, CXADR, CHL1, BTBD8, GET1, HECW1, ANO3, RAB6B, DGKI, SLC24A2, PCDH10, ACRV1, PGAP4, SORCS3, GRIN2B, MYT1L, TMEM130, C18orf32,
NDRG4, FAM13C, PREPL, KCTD16, NTRK3, GDAP1, ATL1, KCNA1, BEX1, KIDINS220, FAXC, TRIM9, GRIN2A, NLGN3, SLITRK4, ARHGEF9, DPYSL2, PSD3, CRMP1, TUBB2A, ADGRL3, TANC2, RP3-403A15.5, RP11-258C19.4, APBA1,
SPARCL1, GNG2, VN1R108P, NLRP3P1, SCN1A, TENM1, ADAM22, ANKRD46, KLC1, TSPAN7, NAP1L5, NAP1L3, KALRN, TMOD2, ANK3, SLITRK2, VAT1L, ANKRD12, CELF5, ZC2HC1A, CYRIA, GABRG3, CADM2, C4orf50, SCN3B,
CNTN1, INA, CTNNA2, STXBP5L, GRM7, BLCAP, RCAN2, SLC4A10, TMEM35A, C5orf58, NOVA1, LRRC7, CALM2, DPYSL5, RTN3, NALCN, ATRNL1, ANKS1B, SYN2, TCEAL6, SULT4A1, KIFAP3, SARAF, NXPH1, ZNF404,
RUNDC3B, C11orf87, FUT9, CDK5R1, SV2B, FAT3, MAB21L1, BRINP3, MAPT, GNAO1, CELF4, PTPRD, KCNH1, PHYHIPL, CSRNP3, PGM2L1, AKT3, NTM, CACNB4, SCN2A, SLC6A1, RP11-203I16.7, NCAM2, AMN1, FRRS1L,
PDYN, ARNT2, HSDL1, BRINP1, NAPB, UBQLN2, KIF1B, ATP6V0A1, GABRA3, RBFOX1, CALM1, KCND2, STMN4, PJA2, GABRG2, GPM6B, CTNND2, PRKACB, RTN1, SRPK2, TTLL7, PHACTR3, ADGRB3, TSPYL4, CNKSR2,
SP9, CDR1, LONRF2, PNMA2, TCEAL5, ENO2, ATP2B3, OLFM1, FEZ1, SLC16A14, WASF1, SYNPR, DCLK1, ZNF25, KCNA4, FXYD6, CDKL5, AKAP11, TERF2IP, NDFIP1, NCAN, PCDHGC5, GRM5, MAPK10, HPCAL4,
JAKMIP1, SMIM18, GABRA5, RALGPS1, JPT1, YWHAQ, RGS7BP, LRP1B, GAD1, PPP2R2B, CHRNB2, APC, GSTA4, PKIA, GABRA4, GRIK1, SCG2, DOCK3, KLHL13, GABBR2, KIF3A, TUBB2B, LUZP2, PCLO, CLVS2,
PCDH11X, WDR47, LSAMP, SYT16, MRTFB, PLPPR5, RAB2A, ABI2, PAK3, RANBP3L, TAFA1, GAP43, MAGEH1, LY6H, XPR1, GUCY1A2, NRCAM, FAM3A, STMN1, GRIA3, SCN3A, SEPTIN3, CNRIP1
